appendage
Xenopus tropicalis, Alliance of Genome Resources curated wild-type expression

An internal or external body part or prolongation that projects from, and is attached to, an organ or the main body of an organism.

Identifier: XAO:0000218
Parent terms: is a organism subdivision

Genes expressed here (8):
- col1a1 (collagen, type I, alpha 1): (NF stage 54, RNA in situ) PMID:26442101; (NF stage 60, RNA in situ) PMID:26442101
- col1a2 (collagen type I alpha 2): (NF stage 54, RNA in situ) PMID:26442101; (NF stage 60, RNA in situ) PMID:26442101
- col2a1 (collagen, type II, alpha 1): (NF stage 54, RNA in situ) PMID:26442101; (NF stage 60, RNA in situ) PMID:26442101
- hoxc13 (homeobox C13): (juvenile frog stage, RNA in situ) PMID:38499530
- irx1 (iroquois homeobox 1): (NF stage 55, RNA in situ) PMID:26605062; (NF stage 53, RNA in situ) PMID:26605062
- krt34 (keratin 34): (juvenile frog stage, RNA in situ) PMID:38499530
- krt59 (keratin 59): (juvenile frog stage, RNA in situ) PMID:38499530
- sox9 (SRY-box 9): (NF stage 53, RNA in situ) PMID:26605062; (NF stage 55, RNA in situ) PMID:26605062
